Relations of Homo sapiens MCL1 in MSigDB transcription factor motif sets, through Pathway Commons

MCL1 has its expression controlled by ELK1 [PMID 26264181]; SRF.